Therapeutic Target Database, clinical trial target

Drugs by highest clinical status
Phase 3: Dexpramipexole
Phase 2: IL-4R (inhibitor); Pascolizumab (modulator); PEGylated pitrakinra (modulator); Tepoxalin (inhibitor); Romilkimab; SAR-156597 (modulator)
Phase 1: PF-07264660; PF-07275315

Function: It is a costimulator of DNA-synthesis. It induces the expression of class II MHC molecules on resting B-cells. It enhances both secretion and cell surface expression of IgE and IgG1. It also regulates the expression of the low affinity Fc receptor for IgE (CD23) on both lymphocytes and monocytes. Positively regulates IL31RA expression in macrophages. Stimulates autophagy in dendritic cells by interfering with mTORC1 signaling and through the induction of RUFY4. Participates in at least several B-cell activation processes as well as of other cell types.
Class: Cytokine: interleukin
Synonyms: Pitrakinra; Lymphocyte stimulatory factor 1; IL-4; Binetrakin; BSF-1; B-cell stimulatory factor 1
Gene: IL4
Target: Interleukin-4 (IL4)
